# Oculomotor nerve palsy

Organism: Homo sapiens
Source: Human Phenotype Ontology gene annotations

Reduced ability to control the movement of the eye associated with damage to the third cranial nerve (the oculomotor nerve).

Genes with this phenotype in their diseases (29):
- ADA2 (adenosine deaminase 2): Sneddon syndrome (ORPHA:820, occasional)
- AIP (AHR interacting HSP90 co-chaperone): Prolactinoma (ORPHA:2965, occasional)
- AKT1 (AKT serine/threonine kinase 1): Meningioma (ORPHA:2495, occasional)
- AKT3 (AKT serine/threonine kinase 3): Hemimegalencephaly (ORPHA:99802, occasional)
- ANGPTL6 (angiopoietin like 6): Familial cerebral saccular aneurysm (ORPHA:231160, occasional)
- BAP1 (BRCA1 associated deubiquitinase 1): Meningioma (ORPHA:2495, occasional)
- CDH23 (cadherin related 23): TSH-secreting pituitary adenoma (ORPHA:91347, occasional); Prolactinoma (ORPHA:2965, occasional)
- CHN1 (chimerin 1): Duane retraction syndrome (ORPHA:233, very frequent)
- COL3A1 (collagen type III alpha 1 chain): Familial cerebral saccular aneurysm (ORPHA:231160, occasional)
- ENG (endoglin): Familial cerebral saccular aneurysm (ORPHA:231160, occasional)
- MAFB (MAF bZIP transcription factor B): Duane retraction syndrome (ORPHA:233, very frequent)
- MEN1 (menin 1): Prolactinoma (ORPHA:2965, occasional)
- MTOR (mechanistic target of rapamycin kinase): Hemimegalencephaly (ORPHA:99802, occasional)
- MYMK (myomaker, myoblast fusion factor): Carey-Fineman-Ziter syndrome 1 (OMIM:254940)
- NF2 (NF2, moesin-ezrin-radixin like (MERLIN) tumor suppressor): Meningioma (ORPHA:2495, occasional)
- PDGFB (platelet derived growth factor subunit B): Meningioma (ORPHA:2495, occasional)
- PIK3CA (phosphatidylinositol-4,5-bisphosphate 3-kinase catalytic subunit alpha): Meningioma (ORPHA:2495, occasional); Hemimegalencephaly (ORPHA:99802, occasional)
- PLEC (plectin): Epidermolysis bullosa simplex with muscular dystrophy (ORPHA:257, very frequent)
- SALL4 (spalt like transcription factor 4): Duane retraction syndrome (ORPHA:233, very frequent)
- SMARCB1 (SWI/SNF related BAF chromatin remodeling complex subunit B1): Meningioma (ORPHA:2495, occasional)
- SMARCE1 (SWI/SNF related BAF chromatin remodeling complex subunit E1): Meningioma (ORPHA:2495, occasional)
- SMO (smoothened, frizzled class receptor): Meningioma (ORPHA:2495, occasional)
- SUFU (SUFU negative regulator of hedgehog signaling): Meningioma (ORPHA:2495, occasional)
- TERT (telomerase reverse transcriptase): Meningioma (ORPHA:2495, occasional)
- TGFBR3 (transforming growth factor beta receptor 3): Familial cerebral saccular aneurysm (ORPHA:231160, occasional)
- THSD1 (thrombospondin type 1 domain containing 1): Familial cerebral saccular aneurysm (ORPHA:231160, occasional)
- TRAF7 (TNF receptor associated factor 7): Meningioma (ORPHA:2495, occasional)
- TRPV4 (transient receptor potential cation channel subfamily V member 4): Charcot-Marie-Tooth disease axonal type 2C (OMIM:606071)
- UGT1A1 (UDP glucuronosyltransferase family 1 member A1): Crigler-Najjar syndrome type 1 (ORPHA:79234, occasional)

Identifier: HP:0012246
Parent terms: is a Ophthalmoparesis; is a Cranial nerve paralysis
